Organism: Homo sapiens
Source: Enrichr library Panther 2016
Set type: genes taking part in a curated pathway
Resource: http://www.pantherdb.org/pathway/

Genes (16):
HTR3A, HTR3B, HTR3C, KCNK3, KCNK9, SLC18A1, SLC18A2, SLC6A4, SNAP23, SNAP25, SNAP29, STX3, VAMP1, VAMP2, VAMP3, VAMP8

Set: 5HT3 type receptor mediated signaling pathway Homo sapiens P04375
